# PC(14:1(9Z)/18:3(9Z,12Z,15Z))

Organism: Homo sapiens
Source: Harmonizome dataset HMDB Metabolites of Enzymes
Set type: metabolite
Association: protein-metabolite associations by manual literature curation
Measurement: association by literature curation

Genes (77):
ABCB4, APOA5, ARFGAP1, ATP10A, ATP10B, ATP10D, ATP11A, ATP11B, ATP11C, ATP8A1, ATP8A2, ATP8B1, ATP8B2, ATP8B3, ATP8B4, ATP9A, BDH1, CEPT1, CHKA, CHPT1, CLC, LCAT, LPCAT1, LPCAT2, LPCAT3,
LRAT, LYPLA1, LYPLA2, MOGAT2, PCTP, PCYT1A, PCYT1B, PEBP1, PEBP4, PEMT, PITPNA, PITPNB, PITPNM1, PITPNM2, PITPNM3, PLA2G10, PLA2G12A, PLA2G12B, PLA2G15, PLA2G1B, PLA2G2A, PLA2G2C, PLA2G2D, PLA2G2E, PLA2G2F,
PLA2G3, PLA2G4A, PLA2G4B, PLA2G4C, PLA2G4D, PLA2G4E, PLA2G4F, PLA2G5, PLA2G6, PLB1, PLCD3, PLD1, PLD2, PLD3, PLD4, PLD6, PLSCR1, PLSCR2, PLSCR3, PLSCR4, PLSCR5, PLTP, PNPLA6, PTDSS1, SCGB1A1,
SGMS1, SGMS2

Link: http://www.hmdb.ca/metabolites/HMDB07909
